Set: GOBP_HARDERIAN_GLAND_DEVELOPMENT
Species: Mus musculus
Database: MSigDB 2026.2.Mm, GO biological process
Description: Harderian gland development
Exact source: GO:0070384

Members (5):
Abcg2, Aldh1a3, Fgf10, Rarg, Sox9
